# kynurenine-glyoxylate transaminase activity (GO:0047315)

Organism: Homo sapiens
Source: miEAA, GO Annotations indirect mature

microRNAs (21):
hsa-miR-103a-3p, hsa-miR-124-3p, hsa-miR-6793-5p, hsa-let-7b-5p, hsa-miR-192-3p, hsa-miR-369-3p, hsa-miR-340-5p, hsa-miR-4491, hsa-miR-299-3p, hsa-miR-496, hsa-miR-5692b, hsa-miR-1915-5p, hsa-miR-7847-3p, hsa-miR-16-5p, hsa-miR-208b-5p, hsa-miR-374a-5p, hsa-miR-4657, hsa-miR-208a-5p, hsa-miR-4480, hsa-miR-374b-5p, hsa-miR-5692c
